GO term: EMC complex
Species: Macaca mulatta
Database: Gene Ontology annotations
Description: A transmembrane protein complex located in the endoplasmic reticulum (ER) involved in the insertion of newly synthesized proteins in the membrane of the ER. In S. cerevisiae, it has six members: EMC1, EMC2, AIM27, EMC4, KRE27, and EMC6.
Identifier: GO:0072546
Parent terms: is a membrane protein complex; is a endoplasmic reticulum protein-containing complex; part of endoplasmic reticulum membrane
Aspect: cellular component
Evidence codes: IBA biological aspect of ancestor; IEA electronic annotation

Genes annotated directly (3):
- MMGT1 (membrane magnesium transporter 1): part of, IEA; IBA
- EMC9 (ER membrane protein complex subunit 9): part of, IEA; IBA
- EMC2 (ER membrane protein complex subunit 2): part of, IEA; IBA

Genes annotated directly: part of, IBA; IEA (7):
EMC1 EMC10 EMC3 EMC4 EMC6 EMC7 EMC8
